OPN5
Homo sapiens, Harmonizome dataset Pathway Commons Protein-Protein Interactions

opsin 5. Opsins are members of the guanine nucleotide-binding protein (G protein)-coupled receptor superfamily. This opsin gene is expressed in the eye, brain, testes, and spinal cord. This gene belongs to the seven-exon subfamily of mammalian opsin genes that includes peropsin (RRH) and retinal G protein coupled receptor (RGR). Like these other seven-exon opsin genes, this family member may encode a protein with photoisomerase activity. Alternative splicing results in multiple transcript variants. [provided by RefSeq, Jun 2010] (NCBI Entrez Gene Database, 221391)

Link: http://www.ncbi.nlm.nih.gov/gene/221391
Set type: interacting protein
Association: protein-protein associations from low-throughput or high-throughput protein-protein interaction data
Measurement: association by data aggregation

Genes (19):
GNAT1, GNAT2, GNB1, GNB2, GNB3, GNB4, GNB5, GNG10, GNG11, GNG12, GNG13, GNG2, GNG3, GNG4, GNG5, GNG7, GNG8, GNGT1, GNGT2
